Organism: Homo sapiens
Source: CellMarker 2.0
Tissue: Undefined
Condition: normal

Marker genes (3):
- LMO1 (LIM domain only 1): experiment (PMID 31431722)
- SLIT2 (slit guidance ligand 2): experiment (PMID 31431722)
- SLIT3 (slit guidance ligand 3): experiment (PMID 31431722)

Cell type: Motor neuron, Undefined
Cell Ontology: CL:0000100
Papers: Deconstructing Stepwise Fate Conversion of Human Fibroblasts to Neurons by MicroRNAs. Nature immunology 2019 (PMID 31431722)
